MTERF4 (mitochondrial transcription termination factor 4)
Homo sapiens, ChEA3 tissue library, adipose

Content: genes co-expressed with the factor in samples of this tissue

Co-expressed genes (300):
ZNF641, ZSCAN2, ZSCAN29, STAG3L2, RBM33, CABP4, VSIG2, NRF1, TUBD1, TMEM213, SLC24A1, MTATP6P2, LA16C-431H6.6, UBQLNL, SLC67A1-AS, XK, LNX2, RP11-315D16.2, RP11-325P15.1, PPP1R26P4, AC004158.1, MRPS21P1, ZNF510, DHODH, GTF2IRD2,
THAP12P2, DCDC2, ADHFE1, RCHY1, GDPD1, PIGM, RP11-424C20.2, UBIAD1, PLEKHG1, AC006116.27, HPSE, NAA80, CTD-2265D6.2, CH17-64J14.4, ABCA13, PARD6G, CCDC127, FAM86C2P, WDR48, GOLGA2P5, OAZ3, RP5-877J2.1, FSD1, LYSMD3, MRPL48,
PATZ1, STUM, XKR8, SRBD1, NOM1, DELEC1, ZNF43, WDR33, ACADL, MRE11, CSTF1, SNAI3, HRK, TSHZ1, TSTD2, DUSP11, ARHGAP10, ATF1, C2CD5, SLC38A6, PCDHGB2, TJAP1, METTL6, NPHP3, ZNF528,
NCF1, CRPPA, PARP12, CTC-281F24.3, ZKSCAN1, COQ4, COG2, WDR76, DNAL4, CTD-3088G3.8, HEXIM1, INAFM1, EXOC1, DOP1A, GPBAR1, CEP104, RP11-488C13.1, NFE2L3, AIG1, BIN2, PPIP5K1, C1QTNF7, PIGA, TIGD2, FOXF2,
MIDEAS, FBXW11, BACH2, NPTXR, FAUP1, TBC1D22A, ZCCHC2, DAPK2, STOX2, REC8, GBA2, AKAP19, RP11-449H3.3, PDGFC, B3GNT2, HDAC4, ABHD5, CARD19, FGFR1OP2, POGLUT1, FAM177A1, RP11-705C15.2, MAF, TNNT1, CEP85L,
NKAP, H2BC26, LUC7L3, RAB11A, PLPPR2, NECAB1, ZFP91-CNTF, DDX42, ACOT11, SLC24A3, DENND4B, STRN, DOK5, LAGE3, TBX15, CUL9, MXI1, IPO8, NOL9, SIRT1, SPTLC3, PPP1R3E, MARK3, PEX13, TMEM154,
TPSAB1, KDM4A, METTL17, BTD, GTF2IP1, ARHGEF6, DNAJC15, KIF2A, PJA2, PRPF3, DIPK2B, CD302, SETP5, RPRD2, NOP10, ARFIP1, VENTX, SLC8B1, RIMKLB, FCGR2B, ALDH7A1, DMTF1, TPRG1, PNN, POGZ,
OGA, SLC12A6, RNPC3, KLHL3, THAP3, NLRC5, SIK3, ETV6, FLCN, SEC31B, DDX17, PNISR, DIP2C, RB1, CLK1, RAB7A, RP11-693N9.2, IQGAP2, DHX33, RBM25, OSGEP, ZNF662, STXBP1, ZNF778, AQP7,
ARHGEF15, ZMAT1, METTL8, ECHDC2, ADAT2, SLC6A16, ZNF789, ZNF875, HERC2P9, CWC25, APOD, HIPK1, SLC25A36, WSB1, AMY2B, GPRASP1, PARP6, MPHOSPH8, RBM6, GABRE, MMRN1, RPAIN, KLF8, PER3, SCAF8,
UPF2, CASP10, SNX2, CEP95, CENATAC, NFAT5, EZH1, CIDEB, NKTR, HNRNPDL, TARBP1, UBE4B, PRPF38B, ENOSF1, ELMOD3, SLC25A27, ITGA8, GOLGA6L5P, ZFYVE16, GSTM2, TAL1, SLC11A1, NEK3, UBXN11, MTUS1,
PARP2, IL10RA, DCAF5, LAS1L, GALNS, LUC7L, RCCD1, ZNF33A, TRMT10B, GIMAP5, RBM5, ANKHD1-EIF4EBP3, PECAM1, NSMAF, ANKRD29, DNAH1, FOXJ3, LY6G5B, FCGR3B, ERMARD, NASP, LTA4H, CEP112, FIGN, PAN2,
CCDC191, EGFLAM, LDB1, UPF3A, DGKE, AFF1, HEBP1, ZNF514, CD300LG, TRIM52, GTF3C2, ARGLU1, MRPS25, MON2, ZNF224, MSS51, PLEKHH2, GOLGA8J, ERCC5, CRYGS, ZNF266, MOB3B, SCN11A, ZNF204P, ZNF83
